positive regulation of metanephric podocyte development (GO:2000478)
Homo sapiens, miEAA, GO Annotations indirect mature

microRNAs (28):
- hsa-miR-1273h-5p
- hsa-miR-149-3p
- hsa-miR-214-5p
- hsa-miR-30b-3p
- hsa-miR-30c-1-3p
- hsa-miR-30c-2-3p
- hsa-miR-3122
- hsa-miR-3165
- hsa-miR-363-5p
- hsa-miR-3689a-3p
- hsa-miR-3689b-3p
- hsa-miR-3689c
- hsa-miR-383-3p
- hsa-miR-3913-5p
- hsa-miR-450a-1-3p
- hsa-miR-4728-5p
- hsa-miR-6513-5p
- hsa-miR-6514-3p
- hsa-miR-6745
- hsa-miR-6779-5p
- hsa-miR-6780a-5p
- hsa-miR-6785-5p
- hsa-miR-6788-5p
- hsa-miR-6799-5p
- hsa-miR-6811-3p
- hsa-miR-6883-5p
- hsa-miR-7106-5p
- hsa-miR-887-5p
